Diseases of DNA Double-Strand Break Repair
Homo sapiens, Harmonizome dataset Reactome Pathways 2024

Link: https://reactome.org/PathwayBrowser/#/R-HSA-9675136
Set type: pathway
Association: protein-pathway associations from curated pathways
Measurement: association by literature curation

Genes (41):
- BRCA2 (BRCA2 DNA repair associated)
- RAD51AP1 (RAD51 associated protein 1)
- KAT5 (lysine acetyltransferase 5)
- SEM1 (SEM1 26S proteasome subunit)
- ATM (ATM serine/threonine kinase)
- RAD17 (RAD17 checkpoint clamp loader component)
- BRIP1 (BRCA1 interacting DNA helicase 1)
- BRCA1 (BRCA1 DNA repair associated)
- RAD51C (RAD51 paralog C)
- RAD51 (RAD51 recombinase)
- ATRIP (ATR interacting protein)
- TOP3A (DNA topoisomerase III alpha)
- RBBP8 (RB binding protein 8, endonuclease)
- EXO1 (exonuclease 1)
- XRCC2 (X-ray repair cross complementing 2)
- RMI1 (RecQ mediated genome instability 1)
- HUS1 (HUS1 checkpoint clamp component)
- RAD9A (RAD9 checkpoint clamp component A)
- RPA1 (replication protein A1)
- TOPBP1 (DNA topoisomerase II binding protein 1)
- BLM (BLM RecQ like helicase)
- ATR (ATR checkpoint kinase)
- BARD1 (BRCA1 associated RING domain 1)
- RMI2 (RecQ mediated genome instability 2)
- RFC2 (replication factor C subunit 2)
- RHNO1 (RAD9-HUS1-RAD1 interacting nuclear orphan 1)
- RAD51B (RAD51 paralog B)
- MRE11 (MRE11 double strand break repair nuclease)
- RAD1 (RAD1 checkpoint DNA exonuclease)
- RFC5 (replication factor C subunit 5)
- RPA3 (replication protein A3)
- RPA2 (replication protein A2)
- RFC4 (replication factor C subunit 4)
- RAD51D (RAD51 paralog D)
- RFC3 (replication factor C subunit 3)
- WRN (WRN RecQ like helicase)
- RAD9B (RAD9 checkpoint clamp component B)
- NBN (nibrin)
- DNA2 (DNA replication helicase/nuclease 2)
- PALB2 (partner and localizer of BRCA2)
- RAD50 (RAD50 double strand break repair protein)
